Organism: Mus musculus
Source: miEAA, miRPathDB GO Molecular function mature

microRNAs (5):
- mmu-miR-151-3p
- mmu-miR-151-5p
- mmu-miR-1948-3p
- mmu-miR-1a-3p
- mmu-miR-206-3p

microRNA set: protein kinase activity
